GABRG1 (Homo sapiens): relations recorded in curated interaction databases

GABRG1 interacts with GABARAP (HPRD) [PMID 11948245]; GABRA1 (HPRD) [PMID 10449790]; GABRA2 (HPRD) [PMID 10449790]; GABRB1 (HPRD) [PMID 10449790]; GABRB2 (HPRD) [PMID 10449790]; GABRG2 (IntAct/BioGRID/HPRD) [PMID 10449790, 28514442, 33961781]; GABRQ (HPRD) [PMID 10449790]; OPTN (IntAct) [PMID 32814053].